GO term: negative regulation of platelet-derived growth factor receptor-beta signaling pathway
Species: Bos taurus
Database: Gene Ontology annotations
Description: Any process that stops, prevents or reduces the frequency, rate or extent of platelet-derived growth factor receptor-beta signaling pathway.
Identifier: GO:2000587
Synonyms: negative regulation of betaPDGF receptor signaling pathway; negative regulation of PDGF receptor-beta signaling pathway; negative regulation of PDGFR-beta signaling pathway; negative regulation of platelet-derived growth factor receptor-beta signalling pathway
Parent terms: is a negative regulation of platelet-derived growth factor receptor signaling pathway; is a regulation of platelet-derived growth factor receptor-beta signaling pathway
Regulates: negatively regulates platelet-derived growth factor receptor-beta signaling pathway
Aspect: biological process
Evidence codes: IEA electronic annotation

Genes annotated directly (1):
- MYOCD (myocardin): involved in, IEA
